Organism: Homo sapiens
Source: MSigDB 2026.2.Hs, GO biological process

Members (8):
- SHMT1 (serine hydroxymethyltransferase 1)
- TYMS (thymidylate synthetase)
- RRM2 (ribonucleotide reductase regulatory subunit M2)
- RRM1 (ribonucleotide reductase catalytic subunit M1)
- TK1 (thymidine kinase 1)
- LINC03106 (long independently transcribed non-coding RNA 3106)
- DUT (deoxyuridine triphosphatase)
- DCTD (dCMP deaminase)

Gene list: GOBP_PYRIMIDINE_DEOXYRIBONUCLEOSIDE_MONOPHOSPHATE_BIOSYNTHETIC_PROCESS
pyrimidine deoxyribonucleoside monophosphate biosynthetic process
Exact source: GO:0009177
